GO term: histone H1-4S187 kinase activity
Species: Macaca mulatta
Database: Gene Ontology annotations
Description: Catalysis of the reaction: histone H1-4-serine (position 27) + ATP = histone H1-4-phosphoserine (position 27) + ADP.
Identifier: GO:0140191
Parent terms: is a protein serine/threonine kinase activity; is a histone H1 kinase activity
Aspect: molecular function
Evidence codes: IEA electronic annotation

Genes annotated directly (1):
- CDK9 (cyclin dependent kinase 9): enables, IEA
